Set: Esophageal_cancer_cell_line
Species: Homo sapiens
Database: Enrichr library Jensen TISSUES
Set type: genes or proteins expressed in a tissue or cell type
Resource: http://tissues.jensenlab.org/

Genes (15):
CASP3, CCND1, CDH1, CFAP251, DELEC1, ECRG4, EGFR, KDM4C, NAA10, NOX5, RGS22, TNRC6C, TP53, VPS35L, WWOX
